Organism: Homo sapiens
Source: ChEA3 tissue library, innate immunity
Content: genes co-expressed with the factor in samples of this tissue

Co-expressed genes (300):
SLITRK6, HCN4, PTN, EPB41L4B, FREM2, FABP7, PTPRZ1, DDAH1, SLC35F1, CDH20, GRIA4, DAB1, TRAPPC13P1, FGFBP3, SLC4A4, AGAP1, PEG10, KCNIP1, PTPRD, SOX9, PCDHB18P, OPRK1, WASF3, LIFR, KLHDC8A,
LRATD1, FRAS1, CDH2, ID4, IGFBP2, GRIA1, WNT7A, PLPPR5, LRRC55, MN1, ADGRB3, ATP1A2, SIX2, NPY2R, PTPRG, POU3F2, MYO16, CHRDL1, SCN3B, PTPRF, SCHIP1, ZNF853, SOX1, VSTM2A, VGLL3,
SEMA6A, FZD3, FIBIN, POU3F4, UBE2QL1, SPHKAP, MAGI3, CNTN1, FNBP1L, TMEM35A, MMP15, WSCD1, MACIR, CSPG5, BMP7, DPYSL5, TMEFF2, ZIC3, AC010731.6, DIRAS3, PNMA2, PLXNB3, SLAIN1, PRSS12, GPM6B,
MDGA2, SMIM10L2A, TRAM1L1, KIAA1549L, NDFIP1, AKT3, DISP3, DCC, LRRC4C, ATP6V1G2, TTYH1, DPP10, JAM2, IRX1, C2orf72, ABI2, ADCY5, GOLGA2P10, CHL1, SOBP, CACNA2D1, RAB3C, SERTAD4, CNN3, TRIM2,
ST8SIA1, RAB6B, NDRG4, NEUROD6, TMTC4, GPM6A, SEPTIN3, NOS1AP, GNG2, MBOAT2, RGMB, TENM1, ASXL3, PLP1, ANKRD50, CNPY1, TMEM132C, PROM1, MEX3A, MAP9, DACH1, LRATD2, ADCY1, QKI, NEUROG2,
BCL11B, CADM3, MAP6, PSD2, GRM5, RFX3, ZIC2, SBK1, ST6GAL2, MAPK10, SHROOM2, RP11-382A20.3, LHFPL3, EN1, SLC10A4, CTNND2, TSPAN18, ABAT, IGSF11, SDK1, CACNG4, EBF2, NR2F2, SCD5, RNF182,
NOVA2, DCX, ILDR2, L1CAM, KIF3A, SGCB, TMEFF1, EGLN1, CRMP1, FYN, LRCH2, NOVA1, RALGPS1, PTPN5, PCYT1B, EFNB3, MAP2, CALB2, AFDN, POU3F3, MEGF10, CCDC184, RBFOX2, ZIC1, GNAO1,
RP3-403A15.5, NTRK2, TMEM47, CCDC102B, RBFOX1, CEP290, CSRNP3, PGAP1, TMEM65, ANK2, NKAIN1, NRCAM, THSD7A, CXXC4, BICD1, TAGLN3, RND2, VEGFA, INHBB, FAM171A1, SYT1, KIAA1549, RCN1, PEG3, SCN3A,
RCOR2, ARFGEF3, TSPAN6, DACT1, IL17RD, SRCIN1, CAMKV, IRS1, CELSR2, DCLK2, ARHGAP21, GABRA2, FZD10, CACNG7, SOX4, BNIP3, CORO2B, EFNB2, ARHGAP35, PARD3B, NPAS3, ARL10, SNAP91, NRG3, NXPH4,
SYT4, PFN2, PHYHIPL, LRRN3, NSG2, NCKAP5, CASK, RGMA, CAMK4, KIFAP3, PAK3, B3GAT1, GTF2IP1, MAPK4, TUBB2A, TFAP2B, NEGR1, ZIC4, MARK1, SLC16A14, KIF5C, PREX2, SHC3, RCN2, SCRN1,
ROBO1, PIK3R3, TMEM200C, PPP1R9A, PPP1R3C, TMEM59L, WNT3, CASKIN1, PDZRN3, CNTFR, COL4A6, SLITRK3, WWC1, MTURN, MORN4, TRIB2, ABCA3, NLGN3, NLGN4X, UNC5D, EBF3, SYT13, SLC17A6, KIAA0408, NUDT11,
DNER, NFIA, JPH4, RAB9B, B3GALT2, AUTS2, ZNF532, TRIL, AQP4, GPC2, MID1, HABP4, HSDL1, PDZD4, SYT11, PHF21B, KIF1B, SPRY1, MAPT, BOC, LRP4, GAREM1, ZEB1, LRIG1, ST8SIA2

Transcription factor: GSC2 (goosecoid homeobox 2)
